Regulator (lncRNA or gene): MIR365A (microRNA 365a)
Species: Homo sapiens
Database: LncTarD

Negatively regulated targets (1):
- LINC01554 (long independently transcribed non-coding RNA 1554): Hepatocellular carcinoma, AKT/mTOR signaling pathway(-);tumorigenesis(-); PMID 30809309
